Organism: Mus musculus
Source: Mouse Genome Informatics, Mammalian Phenotype annotations of single-gene genotypes

Genes whose perturbation gives this phenotype (5):
- Cebpb (CCAAT/enhancer binding protein beta): Cebpb<tm1Vpo>/Cebpb<tm1Vpo> PMID:7744000
- Top3b (topoisomerase (DNA) III beta): Top3b<tm1Jcw>/Top3b<tm1Jcw> PMID:11331780
- Prkch (protein kinase C, eta): Prkch<tm1.2Gasc>/Prkch<tm1.2Gasc> PMID:22155788
- Plcd1 (phospholipase C, delta 1): Plcd1<tm1Tta>/Plcd1<tm1Tta> PMID:22805570
- Il6st (interleukin 6 signal transducer): Il6st<tm1Thir>/Il6st<tm1Thir> PMID:10661409

Phenotype: enlarged axillary lymph nodes
increased size of the lymph nodes located around the axillary vein that receive lymphatic drainage from the upper or forelimb, scapular region and pectoral region
Identifier: MP:0009631
Synonyms: increased axillary lymph node size
Parent terms: is a abnormal axillary lymph node morphology
